# ZNF674 (zinc finger protein 674)

Organism: Homo sapiens
Source: ChEA3 tissue library, lung
Content: genes co-expressed with the factor in samples of this tissue

Co-expressed genes (300):
NANOG, ZNF8, MRPS17P1, ZNF556, ZNF383, CA5A, CATSPERG, CTD-2521M24.4, ZNF793, CACNG8, RP11-307A17.2, TCF23, ZNF844, KIF6, ZNF200, KIR3DX1, NIBAN3, SLC24A4, PDE6A, PLEKHD1, PEX26, SFXN2, SLC51A, TAF8, ZNF506,
TRIM73, ZNF225, PKD1L2, ACBD7, RASGRP3, TCEANC2, LRRC2, LRRC57, RAD51D, DISP2, ADGRD2, NPFFR1, HAMP, YWHAQP5, SLC13A5, EFCAB12, ZNF665, ZNF396, SLC28A2, CTC-281F24.3, CYB5R5, SLC35E3, ZNF99, CHST12, MCF2L2,
CYP1A2, C3orf70, SPRYD4, ZNF234, ZBTB8B, ABRAXAS1, ZNF716, ZNF527, A1BG, RPS6KA5, AC110926.4, C2orf81, C5AR2, ZNF835, XKR4, EFCAB11, C2orf92, MYO15A, ZNF850, SCAND2P, NKAP, ZNF788P, SLC25A45, FEM1A, RP11-586D19.1,
RP11-566K19.12, SLC26A8, KCNB1, ABHD1, HECW1, ZNF382, CFAP97D1, MPV17L, OPRD1, KCNJ14, WNT9B, HINFP, RP11-551L14.4, FOXL2NB, ZNF713, GPALPP1, MTO1, SLC2A5, OR7D2, ATP6V0A2, STOML1, TMEM266, C15orf40, CATSPER2, GEMIN6,
LYRM4, FAM221A, INPP5B, IGHVII-30-43, ASB18, CFAP92, XPNPEP3, ZNF557, CCDC30, RDH13, FAM227A, ZKSCAN3, SIGLEC8, AP1M1, CEP43, NLRP12, SLC25A16, KIAA2012, ZNF7, NUGGC, FBXO48, ZNF891, HELB, ZNF568, HYKK,
RP11-169L17.3, CHRNA7, HEMK1, ZFP14, CREG2, TPH2, NOS1, INO80C, PPP5D1P, PAAF1, CHEK2, RP11-231P20.2, TSLIG3C, TPRXL, ZBTB25, GFOD2, CLLU1, FRRS1L, CRX, ZNF273, ARSG, CFAP107, RNFT2, ZNF347, C4orf36,
DCDC1, GABPB2, SLC1A6, RGMA, SLC15A1, KCNA7, ASPA, DHODH, EYS, DACT3, FER1L5, SLC4A8, DRC8, MYCBPAP, ZNF445, ADAM29, BCAS4, ZNF169, ACSL6, TMEM192, SEPTIN14, ZNF785, CCDC122, TTC7B, RP11-286N22.8,
CRYBB2P1, GSTO2, SERPINA10, TSPAN10, FBXO24, ZNF667, TYRO3, RP1L1, FAM47E, SLITRK5, AGO3, RP11-111M22.2, SLC24A2, ZNF431, DBT, ANKRD30B, THAP6, METTL21A, ZNF519, GALR1, GPR137C, MYLK3, RP11-74M13.4, GRAMD4P3, TPTE2P2,
SPATA6L, MGAT4C, CHST6, DNAL1, LYRM7, LINC02210, ASB3, SFXN5, ZNF670-ZNF695, GYG2P1, YIPF4, HERC2P8, RP11-308D16.2, ZNF562, ORAI2, ZNF500, ZBTB8A, MYT1L, ELMOD3, ZNF385C, DDX25, TRUB2, RP5-1000K24.2, SRARP, CCDC38,
AGXT, HERC2P5, ZNF843, MMS22L, KCNK6, ACSF3, ACOT11, PSPN, C8orf34, ICA1L, STPG1, RP11-1016B18.1, DRAXIN, PGBD4, ZNF483, CDH8, PCDHA9, SPIB, SCLY, ATP1A4, TBC1D32, RP11-382D8.5, ZNF765, XKR9, LRRTM4,
PCDHA4, GUSBP3, WTIP, PRR19, C12orf60, MPLKIP, ALG11, SACK1F, ZNF19, GOLGA8R, UQCRHL, WDPCP, METTL8, PLA2G4D, PCDHGA6, STRC, RP11-192H23.4, CCDC150, RP11-646I6.3, SHC4, SGSM1, CACNB4, ZNF70, CHAF1B, CNKSR3,
ANKLE1, MROH7, KCTD19, MYOM3, OPA3, RP11-10O17.1, CA5B, FAM153B, TRMT9B, ZSCAN22, ZNF829, ZNF283, LPAL2, MRLN, RIMS2, RPL23AP87, ZNF726, TCAF2, ACSM2B, RP11-153M7.3, GREB1, MTRFR, SMG1P7, CYB561A3, SLC22A20P
